Organism: Rattus norvegicus
Source: Alliance of Genome Resources disease annotations
Evidence codes: IEA electronic annotation

Associated genes (2):
- Kcnu1 (potassium calcium-activated channel subfamily U member 1): implicated via orthology, IEA based on slo (Dme)
- Kcnma1 (potassium calcium-activated channel subfamily M alpha 1): implicated via orthology, IEA based on KCNMA1 (Hsa), slo (Dme)

Disease: paroxysmal nonkinesigenic dyskinesia 3
A dystonia characterized by epilepsy and attacks of dystonic or choreathetotic movements, which may coexist or occur singly, that has material basis in heterozygous mutation in the KCNMA1 gene on chromosome 10q22.
Identifier: DOID:0070442
Synonyms: generalized epilepsy and paroxysmal dyskinesia; GENERALIZED EPILEPSY-PAROXYSMAL DYSKINESIA SYNDROME; generalized epilepsy with paroxysmal dyskinesia; GEPD; paroxysmal nonkinesigenic dyskinesia 3 with or without generalized epilepsy; PNKD3
Parent terms: is a autosomal dominant disease; is a choreatic disease; is a generalized epilepsy; is a dystonia
